Organism: Homo sapiens
Source: Harmonizome dataset GeneRIF Biological Term Annotations
Set type: biological term
Association: gene-biological term associations from literature-supported statements describing functions of genes
Measurement: association by literature curation

Genes (11):
- ACHE (acetylcholinesterase (Yt blood group))
- CYP1A1 (cytochrome P450 family 1 subfamily A member 1)
- CYP2E1 (cytochrome P450 family 2 subfamily E member 1)
- EPHX1 (epoxide hydrolase 1)
- GSTM1 (glutathione S-transferase mu 1)
- GSTT1 (glutathione S-transferase theta 1)
- HBB (hemoglobin subunit beta)
- KCNQ1 (potassium voltage-gated channel subfamily Q member 1)
- KLK1 (kallikrein 1)
- MLH1 (mutL homolog 1)
- NOTCH3 (notch receptor 3)

Gene set: peculiarities
